NCC007
Homo sapiens, Probes & Drugs

Targets (6):
- CCNH (cyclin H): biochemical pActivity 5.62
- CDK2 (cyclin dependent kinase 2): biochemical pActivity 4.43
- CDK7 (cyclin dependent kinase 7): biochemical pActivity 5.62
- CSNK1A1 (casein kinase 1 alpha 1): biochemical pActivity 5.75
- CSNK1D (casein kinase 1 delta): biochemical pActivity 5.44
- MNAT1 (MNAT1 component of CDK activating kinase): biochemical pActivity 5.62
